regulation of transcription by RNA polymerase II (GO:0006357) (part 1 of 2)
Homo sapiens, miEAA, GO Annotations indirect mature

microRNAs (2488):
hsa-miR-7157-3p, hsa-miR-2392, hsa-miR-3177-5p, hsa-miR-6861-3p, hsa-miR-6866-3p, hsa-miR-300, hsa-miR-126-3p, hsa-miR-889-5p, hsa-miR-6758-3p, hsa-miR-596, hsa-miR-1251-3p, hsa-miR-548ay-3p, hsa-miR-6780b-5p, hsa-miR-4527, hsa-miR-4666a-5p, hsa-miR-6867-5p, hsa-miR-376b-5p, hsa-miR-6515-3p, hsa-miR-26b-5p, hsa-miR-6511a-5p, hsa-miR-6837-3p, hsa-miR-548p, hsa-miR-183-3p, hsa-miR-4798-3p, hsa-miR-6737-3p,
hsa-miR-423-5p, hsa-miR-4473, hsa-miR-1304-3p, hsa-miR-1273h-5p, hsa-miR-337-3p, hsa-miR-548aj-5p, hsa-miR-3187-5p, hsa-miR-518f-3p, hsa-miR-663a, hsa-miR-4717-5p, hsa-miR-3152-3p, hsa-miR-1470, hsa-miR-27b-5p, hsa-miR-6833-5p, hsa-miR-198, hsa-miR-4515, hsa-miR-128-2-5p, hsa-miR-1537-5p, hsa-miR-548e-3p, hsa-miR-4731-5p, hsa-miR-320c, hsa-miR-33a-5p, hsa-miR-338-5p, hsa-miR-4778-3p, hsa-miR-577,
hsa-miR-513c-3p, hsa-miR-4418, hsa-miR-6751-3p, hsa-miR-8064, hsa-miR-6514-5p, hsa-miR-557, hsa-miR-4755-3p, hsa-miR-3912-5p, hsa-miR-194-5p, hsa-miR-5582-5p, hsa-miR-627-3p, hsa-miR-4695-3p, hsa-miR-4753-3p, hsa-miR-6866-5p, hsa-miR-7156-3p, hsa-miR-6890-5p, hsa-miR-5187-5p, hsa-miR-4302, hsa-miR-185-3p, hsa-miR-5090, hsa-miR-3690, hsa-miR-1251-5p, hsa-miR-6503-3p, hsa-miR-6513-3p, hsa-miR-6733-5p,
hsa-miR-6836-3p, hsa-miR-331-5p, hsa-miR-3126-3p, hsa-miR-4713-3p, hsa-miR-6856-5p, hsa-miR-3119, hsa-miR-548au-3p, hsa-miR-4254, hsa-miR-539-3p, hsa-miR-450b-3p, hsa-miR-4509, hsa-miR-200c-3p, hsa-miR-3670, hsa-miR-6803-5p, hsa-miR-16-5p, hsa-miR-4450, hsa-miR-301a-3p, hsa-miR-6882-3p, hsa-miR-6763-5p, hsa-miR-6834-5p, hsa-miR-585-5p, hsa-miR-6515-5p, hsa-miR-518c-5p, hsa-miR-3116, hsa-miR-7111-3p,
hsa-miR-6791-5p, hsa-miR-3074-5p, hsa-miR-5580-5p, hsa-miR-15b-3p, hsa-miR-6799-5p, hsa-miR-6744-5p, hsa-miR-5694, hsa-miR-548t-5p, hsa-miR-4452, hsa-miR-4691-5p, hsa-miR-5691, hsa-miR-6718-5p, hsa-miR-25-5p, hsa-miR-6883-5p, hsa-miR-6129, hsa-miR-6793-5p, hsa-miR-148a-3p, hsa-miR-6831-3p, hsa-miR-202-5p, hsa-miR-3158-5p, hsa-miR-658, hsa-miR-1236-3p, hsa-miR-24-3p, hsa-miR-509-3p, hsa-miR-7109-5p,
hsa-miR-3661, hsa-miR-181a-2-3p, hsa-miR-4526, hsa-miR-3688-3p, hsa-miR-4433a-5p, hsa-miR-1245a, hsa-miR-4666a-3p, hsa-miR-6884-5p, hsa-miR-548as-3p, hsa-miR-4714-3p, hsa-miR-7107-5p, hsa-miR-5681a, hsa-miR-6787-5p, hsa-miR-4521, hsa-miR-3170, hsa-miR-614, hsa-miR-3648, hsa-miR-6769b-5p, hsa-miR-4746-3p, hsa-miR-591, hsa-miR-549a-3p, hsa-miR-3689a-5p, hsa-miR-6742-3p, hsa-miR-4760-5p, hsa-miR-4727-5p,
hsa-miR-7848-3p, hsa-miR-2355-3p, hsa-miR-3620-5p, hsa-miR-7158-5p, hsa-miR-125a-3p, hsa-miR-483-3p, hsa-miR-212-3p, hsa-miR-587, hsa-miR-5000-3p, hsa-miR-4682, hsa-miR-137-3p, hsa-miR-4776-3p, hsa-miR-8070, hsa-miR-874-5p, hsa-miR-6784-5p, hsa-miR-1202, hsa-miR-200a-5p, hsa-miR-1178-3p, hsa-miR-8054, hsa-miR-1299, hsa-miR-7844-5p, hsa-miR-592, hsa-miR-1238-5p, hsa-miR-4711-5p, hsa-miR-922,
hsa-miR-31-5p, hsa-miR-380-3p, hsa-miR-23b-5p, hsa-miR-26a-5p, hsa-miR-7978, hsa-miR-4502, hsa-miR-4781-5p, hsa-miR-6750-5p, hsa-miR-6849-5p, hsa-miR-6821-5p, hsa-miR-6881-5p, hsa-miR-1255b-5p, hsa-miR-373-3p, hsa-miR-548d-5p, hsa-miR-148a-5p, hsa-miR-107, hsa-miR-190a-5p, hsa-miR-6766-5p, hsa-miR-1255a, hsa-miR-4536-5p, hsa-miR-7702, hsa-miR-4673, hsa-miR-4485-5p, hsa-miR-340-3p, hsa-miR-30a-5p,
hsa-miR-1287-3p, hsa-miR-635, hsa-miR-100-5p, hsa-miR-6764-3p, hsa-miR-548v, hsa-miR-519c-5p, hsa-miR-141-3p, hsa-miR-4318, hsa-miR-4474-5p, hsa-miR-676-5p, hsa-miR-29b-1-5p, hsa-miR-548ah-3p, hsa-miR-4710, hsa-miR-7112-3p, hsa-miR-5579-3p, hsa-miR-4439, hsa-miR-4761-3p, hsa-miR-3138, hsa-miR-4738-3p, hsa-miR-3692-3p, hsa-miR-1306-5p, hsa-miR-888-3p, hsa-miR-567, hsa-miR-219b-3p, hsa-miR-449a,
hsa-miR-29c-5p, hsa-miR-6822-3p, hsa-miR-4689, hsa-miR-2467-5p, hsa-miR-6830-5p, hsa-miR-6749-3p, hsa-miR-7150, hsa-miR-6871-5p, hsa-miR-3194-3p, hsa-miR-1238-3p, hsa-miR-6786-5p, hsa-miR-3178, hsa-miR-4735-3p, hsa-miR-548ai, hsa-miR-518d-3p, hsa-miR-2117, hsa-miR-182-3p, hsa-miR-152-5p, hsa-miR-4520-2-3p, hsa-miR-4266, hsa-miR-1249-3p, hsa-miR-222-3p, hsa-miR-4999-3p, hsa-miR-4277, hsa-miR-4278,
hsa-miR-5587-5p, hsa-miR-548at-3p, hsa-miR-603, hsa-miR-6880-5p, hsa-miR-361-5p, hsa-miR-1237-5p, hsa-miR-33a-3p, hsa-miR-4505, hsa-miR-4701-3p, hsa-miR-3942-5p, hsa-miR-4260, hsa-miR-362-3p, hsa-miR-3180-5p, hsa-miR-552-3p, hsa-miR-4740-5p, hsa-miR-4492, hsa-miR-1184, hsa-miR-378h, hsa-miR-2115-5p, hsa-miR-6818-5p, hsa-miR-5009-5p, hsa-miR-548ao-3p, hsa-miR-31-3p, hsa-miR-6887-5p, hsa-miR-18b-3p,
hsa-miR-656-5p, hsa-miR-514a-5p, hsa-miR-1261, hsa-miR-585-3p, hsa-miR-6165, hsa-miR-6810-5p, hsa-miR-5195-3p, hsa-miR-6796-3p, hsa-miR-5683, hsa-miR-4686, hsa-miR-7-5p, hsa-miR-3135a, hsa-miR-545-5p, hsa-miR-1908-5p, hsa-miR-7162-5p, hsa-miR-4524a-5p, hsa-miR-4793-5p, hsa-miR-6886-5p, hsa-miR-146a-3p, hsa-miR-3678-3p, hsa-miR-6850-3p, hsa-miR-302b-5p, hsa-miR-5187-3p, hsa-miR-342-5p, hsa-miR-1199-3p,
hsa-miR-5583-3p, hsa-miR-494-3p, hsa-miR-1285-5p, hsa-miR-1910-5p, hsa-miR-1228-3p, hsa-miR-3120-5p, hsa-miR-1303, hsa-miR-6865-3p, hsa-miR-6776-5p, hsa-miR-122-3p, hsa-miR-664b-3p, hsa-miR-4799-5p, hsa-miR-4464, hsa-miR-4699-3p, hsa-miR-532-5p, hsa-miR-6813-5p, hsa-miR-6834-3p, hsa-miR-4680-3p, hsa-miR-641, hsa-miR-4297, hsa-miR-3189-3p, hsa-miR-6511b-5p, hsa-miR-4698, hsa-miR-516a-3p, hsa-miR-216b-5p,
hsa-miR-4786-5p, hsa-miR-5585-3p, hsa-miR-487b-5p, hsa-miR-339-5p, hsa-miR-498-5p, hsa-miR-6755-5p, hsa-miR-134-3p, hsa-miR-6823-3p, hsa-miR-525-5p, hsa-miR-657, hsa-miR-7853-5p, hsa-miR-548ad-3p, hsa-miR-6505-5p, hsa-miR-6861-5p, hsa-miR-1225-3p, hsa-miR-214-5p, hsa-miR-548ar-5p, hsa-miR-6079, hsa-miR-376a-5p, hsa-miR-1181, hsa-miR-219a-5p, hsa-miR-216a-5p, hsa-miR-3682-3p, hsa-miR-6808-3p, hsa-miR-1248,
hsa-miR-4747-5p, hsa-miR-4522, hsa-miR-4512, hsa-miR-491-5p, hsa-miR-1199-5p, hsa-miR-4268, hsa-miR-4632-5p, hsa-miR-622, hsa-miR-518e-5p, hsa-miR-4640-3p, hsa-miR-542-3p, hsa-miR-6833-3p, hsa-miR-4704-3p, hsa-miR-4711-3p, hsa-miR-5197-3p, hsa-miR-19b-3p, hsa-miR-6888-5p, hsa-miR-4316, hsa-miR-4762-5p, hsa-let-7g-5p, hsa-miR-6885-3p, hsa-miR-6762-3p, hsa-miR-3120-3p, hsa-miR-6805-5p, hsa-miR-7114-3p,
hsa-miR-4273, hsa-miR-3064-5p, hsa-miR-181c-5p, hsa-miR-1277-5p, hsa-miR-155-5p, hsa-miR-1298-3p, hsa-miR-2277-3p, hsa-miR-6070, hsa-miR-521, hsa-miR-4747-3p, hsa-miR-744-3p, hsa-miR-888-5p, hsa-miR-4469, hsa-miR-6508-3p, hsa-miR-4283, hsa-miR-3681-3p, hsa-miR-4748, hsa-miR-615-3p, hsa-miR-7114-5p, hsa-miR-193b-5p, hsa-miR-924, hsa-miR-609, hsa-miR-8068, hsa-miR-4423-5p, hsa-miR-652-5p,
hsa-miR-122b-3p, hsa-miR-485-5p, hsa-miR-7154-5p, hsa-miR-3976, hsa-miR-203b-3p, hsa-miR-708-5p, hsa-miR-6726-5p, hsa-miR-1322, hsa-miR-367-3p, hsa-miR-4648, hsa-miR-1234-3p, hsa-miR-302f, hsa-miR-543, hsa-miR-22-5p, hsa-miR-6749-5p, hsa-miR-4319, hsa-miR-105-5p, hsa-miR-6881-3p, hsa-miR-3927-5p, hsa-miR-4690-5p, hsa-miR-4446-5p, hsa-miR-34b-3p, hsa-miR-6824-5p, hsa-miR-376a-2-5p, hsa-miR-3153,
hsa-miR-4291, hsa-miR-335-5p, hsa-miR-4738-5p, hsa-miR-6728-3p, hsa-miR-3165, hsa-miR-1910-3p, hsa-miR-3680-5p, hsa-miR-3140-3p, hsa-miR-27a-5p, hsa-miR-5001-3p, hsa-miR-3145-5p, hsa-miR-6846-5p, hsa-miR-663b, hsa-miR-4511, hsa-miR-5006-3p, hsa-miR-643, hsa-miR-7107-3p, hsa-miR-5000-5p, hsa-miR-1295b-5p, hsa-miR-590-5p, hsa-miR-199b-3p, hsa-miR-4500, hsa-miR-197-5p, hsa-miR-606, hsa-miR-711,
hsa-miR-466, hsa-miR-3691-3p, hsa-miR-3157-3p, hsa-miR-5582-3p, hsa-miR-298, hsa-miR-221-5p, hsa-miR-4433b-5p, hsa-miR-4649-3p, hsa-miR-8076, hsa-miR-548ak, hsa-miR-1469, hsa-miR-4668-3p, hsa-miR-1229-3p, hsa-miR-7110-5p, hsa-miR-6777-5p, hsa-miR-92a-2-5p, hsa-miR-3136-3p, hsa-miR-376a-3p, hsa-miR-6797-5p, hsa-miR-4330, hsa-miR-147a, hsa-miR-548d-3p, hsa-miR-548a-3p, hsa-miR-6512-5p, hsa-miR-3155a,
hsa-miR-4647, hsa-miR-507, hsa-miR-642a-3p, hsa-miR-21-5p, hsa-miR-199b-5p, hsa-miR-6851-5p, hsa-miR-3663-5p, hsa-miR-3934-3p, hsa-miR-4325, hsa-miR-103a-3p, hsa-miR-3183, hsa-miR-6819-5p, hsa-miR-484, hsa-miR-654-3p, hsa-miR-8087, hsa-miR-6802-3p, hsa-miR-422a, hsa-miR-4670-5p, hsa-miR-29b-2-5p, hsa-miR-548c-3p, hsa-miR-885-3p, hsa-miR-6855-5p, hsa-miR-877-3p, hsa-miR-7159-3p, hsa-miR-4694-5p,
hsa-miR-4684-5p, hsa-miR-6857-5p, hsa-miR-575, hsa-miR-4275, hsa-miR-626, hsa-miR-628-5p, hsa-miR-1324, hsa-miR-8056, hsa-miR-6867-3p, hsa-miR-6794-3p, hsa-miR-6817-5p, hsa-miR-1247-3p, hsa-miR-6132, hsa-miR-3118, hsa-miR-3663-3p, hsa-miR-4451, hsa-miR-3924, hsa-miR-561-3p, hsa-miR-6085, hsa-miR-7154-3p, hsa-miR-6727-5p, hsa-miR-374a-5p, hsa-miR-8061, hsa-miR-6746-5p, hsa-miR-605-5p,
hsa-miR-3925-5p, hsa-miR-4712-3p, hsa-miR-384, hsa-miR-3606-5p, hsa-miR-6782-5p, hsa-miR-6853-5p, hsa-miR-5591-5p, hsa-miR-638, hsa-miR-5006-5p, hsa-miR-144-3p, hsa-miR-550a-3p, hsa-miR-548s, hsa-miR-7109-3p, hsa-miR-6133, hsa-miR-133b, hsa-miR-27b-3p, hsa-miR-4774-5p, hsa-miR-526a-5p, hsa-miR-6734-3p, hsa-miR-6507-5p, hsa-miR-4678, hsa-miR-3616-5p, hsa-miR-8071, hsa-miR-345-5p, hsa-miR-4314,
hsa-miR-153-5p, hsa-miR-7977, hsa-miR-129-5p, hsa-miR-4735-5p, hsa-miR-4323, hsa-miR-106a-5p, hsa-miR-532-3p, hsa-miR-6860, hsa-miR-6802-5p, hsa-miR-4440, hsa-miR-3674, hsa-miR-6839-3p, hsa-miR-3913-5p, hsa-miR-212-5p, hsa-miR-5088-3p, hsa-miR-7158-3p, hsa-miR-4487, hsa-miR-4524b-5p, hsa-miR-548az-5p, hsa-miR-3928-5p, hsa-miR-451a, hsa-miR-6836-5p, hsa-miR-3167, hsa-miR-5193, hsa-miR-758-5p,
hsa-miR-4253, hsa-miR-4662a-3p, hsa-miR-6815-3p, hsa-let-7f-2-3p, hsa-miR-6772-3p, hsa-miR-548o-3p, hsa-miR-4300, hsa-miR-6832-3p, hsa-miR-548g-3p, hsa-miR-548at-5p, hsa-miR-4427, hsa-miR-541-3p, hsa-miR-769-3p, hsa-miR-4529-3p, hsa-miR-4726-5p, hsa-miR-4708-3p, hsa-miR-3173-3p, hsa-miR-8085, hsa-miR-548x-5p, hsa-miR-651-3p, hsa-miR-556-3p, hsa-miR-4803, hsa-miR-659-3p, hsa-miR-297, hsa-miR-4664-5p,
hsa-miR-1291, hsa-miR-4712-5p, hsa-miR-548f-3p, hsa-miR-3151-5p, hsa-miR-494-5p, hsa-miR-6873-3p, hsa-miR-6872-3p, hsa-miR-486-3p, hsa-miR-4668-5p, hsa-miR-653-5p, hsa-miR-6820-5p, hsa-miR-4743-5p, hsa-miR-548aj-3p, hsa-miR-211-3p, hsa-miR-4520-3p, hsa-miR-3923, hsa-miR-210-5p, hsa-miR-6804-5p, hsa-miR-1245b-5p, hsa-miR-3646, hsa-miR-4780, hsa-miR-597-3p, hsa-miR-4270, hsa-miR-3935, hsa-miR-4684-3p,
hsa-miR-30b-5p, hsa-miR-379-5p, hsa-miR-941, hsa-miR-106b-5p, hsa-miR-4497, hsa-miR-6827-5p, hsa-miR-6839-5p, hsa-miR-7159-5p, hsa-miR-4794, hsa-miR-1288-5p, hsa-miR-3616-3p, hsa-miR-3913-3p, hsa-miR-149-3p, hsa-miR-23b-3p, hsa-miR-4724-3p, hsa-miR-3609, hsa-miR-4677-3p, hsa-miR-6801-5p, hsa-miR-5684, hsa-miR-4303, hsa-miR-544b, hsa-miR-802, hsa-miR-605-3p, hsa-miR-4484, hsa-miR-6845-5p,
hsa-miR-6886-3p, hsa-miR-1266-5p, hsa-let-7b-5p, hsa-miR-7151-3p, hsa-miR-6126, hsa-miR-222-5p, hsa-miR-2113, hsa-miR-6124, hsa-miR-5585-5p, hsa-miR-4534, hsa-miR-6073, hsa-miR-197-3p, hsa-miR-412-3p, hsa-miR-2681-5p, hsa-miR-5680, hsa-miR-6770-3p, hsa-miR-5682, hsa-miR-4764-3p, hsa-miR-4761-5p, hsa-miR-3198, hsa-miR-6516-5p, hsa-miR-4672, hsa-miR-2681-3p, hsa-miR-132-3p, hsa-miR-5581-3p,
hsa-miR-3672, hsa-miR-4777-5p, hsa-miR-6771-5p, hsa-miR-18b-5p, hsa-miR-1207-5p, hsa-miR-4729, hsa-miR-378e, hsa-miR-3146, hsa-miR-4739, hsa-miR-7-1-3p, hsa-miR-5689, hsa-miR-4269, hsa-miR-1972, hsa-miR-3154, hsa-miR-4467, hsa-miR-99b-5p, hsa-miR-4740-3p, hsa-miR-6757-3p, hsa-miR-5586-3p, hsa-miR-378f, hsa-miR-141-5p, hsa-miR-1276, hsa-miR-181c-3p, hsa-miR-1256, hsa-miR-5708,
hsa-miR-4475, hsa-miR-6811-5p, hsa-miR-6844, hsa-miR-7703, hsa-miR-6508-5p, hsa-miR-6729-5p, hsa-miR-1236-5p, hsa-miR-362-5p, hsa-miR-6720-3p, hsa-miR-410-3p, hsa-miR-323b-3p, hsa-miR-6889-3p, hsa-miR-190a-3p, hsa-miR-513b-3p, hsa-miR-3191-3p, hsa-miR-3680-3p, hsa-miR-329-3p, hsa-miR-4646-5p, hsa-miR-30d-3p, hsa-miR-3136-5p, hsa-miR-3927-3p, hsa-miR-6500-3p, hsa-miR-3960, hsa-miR-4732-3p, hsa-miR-92b-5p,
hsa-miR-1912-3p, hsa-miR-8057, hsa-miR-483-5p, hsa-miR-1301-3p, hsa-miR-4742-3p, hsa-miR-4255, hsa-miR-324-3p, hsa-miR-4259, hsa-miR-938, hsa-miR-4476, hsa-miR-381-5p, hsa-miR-5047, hsa-miR-513a-3p, hsa-miR-943, hsa-miR-2052, hsa-miR-4289, hsa-miR-3169, hsa-miR-6756-3p, hsa-miR-7847-3p, hsa-miR-28-5p, hsa-miR-6820-3p, hsa-miR-4789-5p, hsa-miR-4774-3p, hsa-miR-4514, hsa-miR-518d-5p,
hsa-miR-758-3p, hsa-miR-33b-3p, hsa-miR-936, hsa-miR-5008-5p, hsa-miR-937-3p, hsa-miR-29a-5p, hsa-miR-6776-3p, hsa-miR-1197, hsa-miR-548ap-3p, hsa-miR-6854-3p, hsa-miR-519c-3p, hsa-miR-4267, hsa-miR-3129-3p, hsa-miR-452-5p, hsa-miR-371b-5p, hsa-miR-891a-3p, hsa-miR-3654, hsa-miR-4765, hsa-miR-6774-3p, hsa-miR-3150b-5p, hsa-miR-1252-5p, hsa-miR-6815-5p, hsa-miR-628-3p, hsa-miR-6841-5p, hsa-miR-552-5p,
hsa-miR-645, hsa-miR-21-3p, hsa-miR-4433b-3p, hsa-miR-3675-3p, hsa-miR-3922-5p, hsa-miR-4793-3p, hsa-miR-378i, hsa-miR-4732-5p, hsa-miR-497-3p, hsa-miR-4493, hsa-miR-6792-3p, hsa-miR-937-5p, hsa-miR-493-3p, hsa-miR-425-3p, hsa-miR-1914-3p, hsa-miR-3122, hsa-miR-1233-5p, hsa-miR-4453, hsa-miR-3686, hsa-miR-6501-5p, hsa-miR-554, hsa-miR-4299, hsa-miR-4768-5p, hsa-miR-6504-5p, hsa-miR-665,
hsa-miR-6510-3p, hsa-miR-4508, hsa-miR-5690, hsa-miR-1263, hsa-miR-4760-3p, hsa-miR-4434, hsa-miR-3664-5p, hsa-miR-632, hsa-miR-578, hsa-miR-130b-5p, hsa-miR-328-5p, hsa-miR-4719, hsa-miR-6872-5p, hsa-miR-1307-3p, hsa-miR-7106-5p, hsa-miR-4800-5p, hsa-miR-4705, hsa-miR-4756-5p, hsa-miR-559, hsa-miR-4488, hsa-miR-28-3p, hsa-miR-4282, hsa-miR-5588-5p, hsa-miR-135b-5p, hsa-miR-1247-5p,
hsa-miR-942-5p, hsa-miR-4641, hsa-miR-449c-5p, hsa-miR-187-5p, hsa-miR-2116-5p, hsa-miR-508-3p, hsa-miR-6752-3p, hsa-miR-7152-5p, hsa-miR-485-3p, hsa-miR-5100, hsa-miR-146a-5p, hsa-miR-499b-3p, hsa-miR-613, hsa-miR-4443, hsa-miR-4779, hsa-miR-6740-5p, hsa-miR-20b-3p, hsa-miR-8080, hsa-miR-4438, hsa-miR-3143, hsa-miR-5590-3p, hsa-miR-8081, hsa-miR-548az-3p, hsa-miR-5692b, hsa-miR-346,
hsa-miR-4790-5p, hsa-miR-7856-5p, hsa-miR-935, hsa-miR-1260b, hsa-miR-544a, hsa-miR-576-5p, hsa-miR-6809-5p, hsa-miR-4263, hsa-miR-345-3p, hsa-miR-3199, hsa-miR-142-5p, hsa-miR-500b-5p, hsa-miR-99a-3p, hsa-miR-371b-3p, hsa-miR-30b-3p, hsa-miR-4757-5p, hsa-miR-4312, hsa-miR-3155b, hsa-miR-218-1-3p, hsa-miR-133a-3p, hsa-miR-760, hsa-miR-299-5p, hsa-miR-3658, hsa-miR-3925-3p, hsa-miR-4463,
hsa-miR-4327, hsa-miR-126-5p, hsa-miR-652-3p, hsa-miR-7973, hsa-miR-4769-5p, hsa-miR-130b-3p, hsa-miR-548ae-5p, hsa-miR-574-5p, hsa-miR-4733-3p, hsa-miR-3177-3p, hsa-miR-99b-3p, hsa-miR-4720-3p, hsa-miR-8086, hsa-miR-4479, hsa-miR-378a-5p, hsa-miR-4755-5p, hsa-miR-1206, hsa-miR-1260a, hsa-miR-4256, hsa-miR-519d-5p, hsa-miR-487b-3p, hsa-miR-541-5p, hsa-miR-600, hsa-miR-5705, hsa-miR-6829-3p,
hsa-miR-513a-5p, hsa-miR-519e-5p, hsa-miR-526b-3p, hsa-miR-195-3p, hsa-miR-6744-3p, hsa-miR-520a-3p, hsa-miR-6735-5p, hsa-miR-3176, hsa-miR-4301, hsa-miR-4498, hsa-miR-5687, hsa-miR-208a-3p, hsa-miR-98-3p, hsa-miR-1185-2-3p, hsa-miR-15a-5p, hsa-miR-4685-3p, hsa-miR-6511b-3p, hsa-miR-3134, hsa-miR-3173-5p, hsa-miR-3921, hsa-miR-6777-3p, hsa-miR-524-5p, hsa-miR-8088, hsa-miR-6715a-3p, hsa-miR-519a-5p,
hsa-miR-3682-5p, hsa-miR-3152-5p, hsa-miR-145-3p, hsa-miR-3621, hsa-miR-6808-5p, hsa-miR-6812-3p, hsa-miR-3914, hsa-miR-6771-3p, hsa-miR-4676-5p, hsa-miR-636, hsa-miR-24-1-5p, hsa-miR-5699-5p, hsa-miR-6887-3p, hsa-miR-6846-3p, hsa-miR-6753-3p, hsa-miR-302d-5p, hsa-miR-1227-3p, hsa-miR-6894-5p, hsa-miR-6783-3p, hsa-miR-20a-5p, hsa-miR-2682-5p, hsa-miR-4656, hsa-miR-6809-3p, hsa-miR-7108-5p, hsa-miR-522-5p,
hsa-miR-324-5p, hsa-miR-1909-3p, hsa-miR-548ar-3p, hsa-miR-139-5p, hsa-miR-4645-3p, hsa-miR-4308, hsa-miR-620, hsa-miR-3144-5p, hsa-miR-1284, hsa-miR-4510, hsa-miR-3605-5p, hsa-miR-6774-5p, hsa-miR-6864-5p, hsa-miR-5010-3p, hsa-miR-4458, hsa-miR-101-3p, hsa-miR-656-3p, hsa-miR-4802-5p, hsa-miR-589-5p, hsa-miR-642a-5p, hsa-let-7e-5p, hsa-miR-6842-5p, hsa-miR-96-5p, hsa-miR-223-3p, hsa-miR-4771,
hsa-miR-4766-3p, hsa-miR-4445-3p, hsa-miR-296-5p, hsa-miR-4287, hsa-miR-512-5p, hsa-miR-140-5p, hsa-miR-545-3p, hsa-miR-664b-5p, hsa-miR-518f-5p, hsa-miR-3920, hsa-miR-525-3p, hsa-miR-4310, hsa-miR-4491, hsa-miR-3128, hsa-miR-5088-5p, hsa-miR-431-3p, hsa-miR-4758-3p, hsa-miR-518c-3p, hsa-miR-4638-5p, hsa-miR-615-5p, hsa-miR-5008-3p, hsa-miR-4429, hsa-miR-4652-5p, hsa-miR-5584-5p, hsa-miR-6736-3p,
hsa-miR-582-3p, hsa-miR-6719-3p, hsa-miR-4788, hsa-miR-1-5p, hsa-miR-193b-3p, hsa-miR-586, hsa-miR-8073, hsa-miR-365b-3p, hsa-miR-6811-3p, hsa-miR-376c-5p, hsa-miR-206, hsa-miR-553, hsa-miR-5196-5p, hsa-miR-4671-3p, hsa-miR-6858-5p, hsa-miR-933, hsa-miR-411-5p, hsa-miR-423-3p, hsa-miR-3185, hsa-miR-3688-5p, hsa-miR-6835-5p, hsa-miR-6503-5p, hsa-miR-5004-3p, hsa-miR-3940-3p, hsa-miR-3127-5p,
hsa-miR-455-5p, hsa-miR-6794-5p, hsa-miR-548al, hsa-miR-4683, hsa-miR-3662, hsa-miR-6738-3p, hsa-miR-3683, hsa-miR-3619-3p, hsa-miR-6780a-5p, hsa-miR-185-5p, hsa-miR-3168, hsa-miR-644a, hsa-miR-223-5p, hsa-miR-215-3p, hsa-miR-425-5p, hsa-miR-873-5p, hsa-miR-2053, hsa-miR-4457, hsa-miR-4454, hsa-miR-196a-3p, hsa-miR-181b-5p, hsa-miR-376c-3p, hsa-miR-192-3p, hsa-miR-548aq-5p, hsa-miR-770-5p,
hsa-miR-892a, hsa-miR-708-3p, hsa-miR-4481, hsa-miR-1231, hsa-miR-2355-5p, hsa-miR-3605-3p, hsa-miR-548n, hsa-miR-3171, hsa-miR-875-5p, hsa-miR-6742-5p, hsa-miR-3140-5p, hsa-miR-4280, hsa-miR-4538, hsa-miR-30e-3p, hsa-miR-450a-2-3p, hsa-miR-548q, hsa-miR-3126-5p, hsa-miR-205-5p, hsa-miR-34b-5p, hsa-miR-548h-5p, hsa-miR-8062, hsa-miR-128-1-5p, hsa-miR-3679-3p, hsa-miR-5092, hsa-miR-3689d,
hsa-miR-196b-5p, hsa-miR-4661-3p, hsa-miR-2114-5p, hsa-miR-548w, hsa-miR-3689f, hsa-miR-3622b-3p, hsa-miR-378d, hsa-miR-3612, hsa-miR-4654, hsa-miR-618, hsa-miR-335-3p, hsa-miR-1269a, hsa-miR-4313, hsa-miR-1914-5p, hsa-miR-4723-5p, hsa-miR-182-5p, hsa-miR-190b-5p, hsa-miR-4643, hsa-miR-6862-3p, hsa-miR-4700-5p, hsa-miR-4455, hsa-miR-3158-3p, hsa-miR-873-3p, hsa-miR-377-5p, hsa-miR-4659b-3p,
hsa-miR-6728-5p, hsa-miR-6819-3p, hsa-miR-202-3p, hsa-miR-6722-3p, hsa-miR-30c-2-3p, hsa-miR-218-2-3p, hsa-miR-98-5p, hsa-miR-3675-5p, hsa-miR-1249-5p, hsa-miR-4799-3p, hsa-miR-374c-3p, hsa-miR-4659a-5p, hsa-miR-503-3p, hsa-miR-8083, hsa-miR-4535, hsa-miR-3195, hsa-miR-365a-3p, hsa-miR-323b-5p, hsa-miR-516a-5p, hsa-miR-302e, hsa-miR-548ba, hsa-miR-5579-5p, hsa-miR-6822-5p, hsa-miR-3181, hsa-miR-520d-5p,
hsa-miR-593-5p, hsa-miR-4728-5p, hsa-miR-4665-5p, hsa-miR-193a-3p, hsa-miR-513b-5p, hsa-miR-4704-5p, hsa-miR-381-3p, hsa-miR-125b-1-3p, hsa-miR-511-5p, hsa-miR-100-3p, hsa-miR-6755-3p, hsa-miR-4787-5p, hsa-miR-4675, hsa-miR-6824-3p, hsa-miR-4425, hsa-miR-6876-5p, hsa-miR-4662b, hsa-miR-25-3p, hsa-miR-3689b-3p, hsa-miR-4785, hsa-miR-6874-3p, hsa-miR-7110-3p, hsa-miR-5587-3p, hsa-miR-3188, hsa-miR-550b-2-5p,
hsa-miR-6894-3p, hsa-miR-6840-5p, hsa-miR-23a-3p, hsa-miR-103b, hsa-miR-6849-3p, hsa-miR-5693, hsa-miR-143-3p, hsa-miR-6507-3p, hsa-miR-1224-3p, hsa-miR-8069, hsa-miR-3907, hsa-miR-4471, hsa-miR-6131, hsa-miR-3184-5p, hsa-miR-218-5p, hsa-miR-3689e, hsa-miR-3141, hsa-miR-3614-3p, hsa-miR-5002-3p, hsa-miR-6828-5p, hsa-miR-450a-5p, hsa-miR-548am-5p, hsa-miR-1277-3p, hsa-miR-155-3p, hsa-miR-518a-5p,
hsa-miR-3175, hsa-miR-299-3p, hsa-miR-145-5p, hsa-miR-3692-5p, hsa-miR-5189-5p, hsa-miR-6764-5p, hsa-miR-4516, hsa-miR-6775-5p, hsa-miR-4306, hsa-miR-1296-5p, hsa-miR-6130, hsa-miR-3620-3p, hsa-miR-4477a, hsa-miR-3065-3p, hsa-miR-5685, hsa-miR-7112-5p, hsa-miR-6797-3p, hsa-miR-383-5p, hsa-miR-495-5p, hsa-miR-450a-1-3p, hsa-miR-1279, hsa-miR-376b-3p, hsa-miR-1539, hsa-miR-449b-3p, hsa-miR-4422,
hsa-miR-4721, hsa-miR-4311, hsa-miR-6795-5p, hsa-miR-1246, hsa-miR-520a-5p, hsa-miR-510-5p, hsa-miR-6795-3p, hsa-miR-602, hsa-miR-548j-5p, hsa-miR-4437, hsa-miR-4650-5p, hsa-miR-6499-3p, hsa-miR-488-3p, hsa-miR-4294, hsa-miR-214-3p, hsa-miR-149-5p, hsa-miR-548b-3p, hsa-miR-580-5p, hsa-miR-410-5p, hsa-miR-4775, hsa-miR-548aa, hsa-miR-4468, hsa-miR-8078, hsa-miR-331-3p, hsa-miR-515-3p,
hsa-miR-4524a-3p, hsa-miR-6852-5p, hsa-miR-15b-5p, hsa-miR-6715b-5p, hsa-miR-887-5p, hsa-miR-4691-3p, hsa-miR-4670-3p, hsa-let-7d-5p, hsa-miR-1255b-2-3p, hsa-miR-7106-3p, hsa-miR-3182, hsa-miR-363-5p, hsa-miR-499b-5p, hsa-miR-4690-3p, hsa-miR-520c-5p, hsa-miR-3166, hsa-miR-6856-3p, hsa-miR-6848-3p, hsa-miR-7160-5p, hsa-miR-1343-5p, hsa-miR-633, hsa-miR-148b-3p, hsa-miR-3074-3p, hsa-miR-5196-3p, hsa-miR-136-5p
